GO term: mating projection actin fusion focus
Species: Candidozyma auris
Database: Gene Ontology annotations
Description: A focus at the mating projection tip where the cell wall is degraded during cytogamy. Actin filaments form an aster-like structure from this location.
Identifier: GO:1990819
Parent terms: is a cellular anatomical structure; part of actin cytoskeleton; part of mating projection tip
Aspect: cellular component
Evidence codes: IEA electronic annotation

Genes annotated directly: located in, IEA (8):
B9J08_003480, B9J08_002608, RAS1, B9J08_002109, CDC25, B9J08_004936, XOG1, B9J08_000492
